GO term: heparan sulfate 6-sulfotransferase activity
Species: Canis lupus familiaris
Database: Gene Ontology annotations
Description: Catalysis of the reaction: alpha-D-glucosaminyl-[heparan sulfate](n) + 3'-phosphoadenylyl sulfate = 6-sulfo-alpha-D-glucosaminyl-[heparan sulfate](n) + adenosine 3',5'-bisphosphate + H+.
Identifier: GO:0017095
Synonyms: heparan sulfate 6-O-sulfotransferase activity; heparan sulphate 6-O-sulphotransferase activity
Parent terms: is a heparan sulfate sulfotransferase activity
Aspect: molecular function
Evidence codes: IBA biological aspect of ancestor; IEA electronic annotation

Genes annotated directly (3):
- A0A8I3N4W9: enables, IEA
- HS6ST1 (heparan sulfate 6-O-sulfotransferase 1): enables, IBA; IEA
- HS6ST2 (heparan sulfate 6-O-sulfotransferase 2): enables, IEA
